# TFAP4 (transcription factor AP-4)

Organism: Homo sapiens
Source: RegNetwork

Targets (495):
ABTB1, ABTB2, ACER2, ADAMTS2, ADPGK-AS1, AEBP1, ALOX12, AMFR, ANGPTL2, ANGPTL8, ANKHD1, ANKHD1-EIF4EBP3, ANKRD12, ANKRD39, ANKRD63, AOC4P, AP2M1, AQP11, AQP4-AS1, ARL8A, ARPP21, ASB16-AS1, ASIC4, ASTN1, ATP1B2,
ATP2B2, ATP6V1G2-DDX39B, AXIN1, B4GAT1, BABAM1, BAIAP2L2, BCL3, BEND3, BICDL3P, BLMH, BRF1, BRF2, BRICD5, BRMS1, BTBD19, BTF3L4, BTG1, C11orf91, C11orf96, C1orf122, C1QC, C1QL2, C2CD2, CACNG7, CACUL1,
CADPS, CAPNS2, CARD9, CASQ1, CBFA2T3, CBR3, CCDC140, CCDC159, CCDC177, CCDC60, CCDC85C, CCDC9B, CCNF, CCZ1P-OR7E38P, CD93, CDH24, CDK16, CDKN1A, CENPBD1P, CENPM, CFL1, CHMP4B, CHTF18, CIAO1, CIMIP5,
CLCN5, CLPTM1, CLTA, CNNM2, COL11A2, COL5A3, COXFA4L2, CPE, CREBZF, CRYBG2, CSPG4, CST6, CTBP2, CTRL, CTSA, CYB5D1, DALRD3, DBH, DCHS2, DDR1, DDX39B, DDX51, DECR2, DENND11, DERL2,
DGCR6, DIDO1, DLEC1, DNAH9, DNAJC6, DND1, DPF1, DRAXIN, DUSP7, DVL2, E2F1, E2F6, EEF1D, EFNA4, EHBP1L1, EHMT2, EIF4ENIF1, EMC10, EMILIN1, EMP3, ENDOG, ENO3, EPB41, EPOR, ETV3L,
EXOC3L2, FAM184A, FAM20A, FAT1, FBLN5, FBXO2, FCHO2, FCHSD2, FGF11, FGF13-AS1, FGF16, FGFR2, FLT3LG, FOS, FOXP1, FOXQ1, FRRS1L, FRS3, FUT2BP, FZD10, FZD5, GDPD2, GIPC2, GIPC3, GP1BB,
GPR135, GPR150, GPR158, GPR61, GREP1, GRID1, GRIK1, GRIK3, H2BC3, HARS1, HDAC3, HES3, HNF1A, HOXA6, HOXB-AS3, HOXB9, HOXD8, HTRA1, HTRA3, ID3, IFNG, IKZF1, IL17B, IL17D, IL17RD,
INHA, INSC, INTS11, IPO13, ITGA3, ITM2A, JUNB, JUND, KAT2A, KAT6A, KAZN, KBTBD6, KCNA5, KCNAB3, KCNS3, KDELR1, KDM2A, KLHL21, KRT24, KRT84, KRTAP1-3, KRTAP4-3, KRTAP4-5, KRTAP4-6, KRTAP4-7,
KRTAP4-9, LAMTOR2, LAT, LBX1, LBX2, LCN10, LDB1, LEF1, LENEP, LFNG, LHX9, LIMCH1, LIN28A, LINC00299, LINC00482, LINC00606, LINC00623, LINC00869, LINC00977, LINC01126, LINC01138, LINC01619, LMF1, LOC100128770, LOC100506082,
LOC440434, LOXL1-AS1, LOXL3, LRP1B, LYPD1, MACF1, MAFB, MAN2A1, MAP3K3, MAP4K5, MAPK11, MASP1, MBD1, MBD2, MCF2L, MDM2, MEF2C, MEIS1, MEX3B, MIDEAS, MIR1180, MIR1226, MIR125A, MIR1287, MIR1471,
MIR216A, MIR219B, MIR3659, MIR4467, MIR4514, MIR4657, MIR4664, MIR4722, MIR4726, MIR4743, MIR5090, MIR5579, MIR611, MIR769, MIR99AHG, MIR99B, MIRLET7E, MPPED2, MRPS34, MSC, MTFP1, MUC4, MXI1, MYBPH, MYL6,
MYRF, NAA50, NAA60, NAB2, NALF2, NAV1, NAV2, NDFIP2, NDRG4, NDST2, NEBL, NES, NEUROG3, NLGN2, NLN, NOC2L, NOG, NPAS3, NPEPPS, NPHP3, NPHP3-ACAD11, NPHP4, NPHS1, NRG1, NXNL1,
OBSL1, ONECUT1, OR10G2, OR10G3, OR56B1, ORAI3, OSER1-DT, OST4, OTUD7B, OVOL2, P2RY4, PADI2, PARP8, PAX1, PAX2, PCBP4, PCDH1, PCGF1, PDE4DIP, PDGFRB, PDIA3, PDIA4, PDXP, PENK, PGLS,
PGM5, PGM5P2, PGPEP1L, PHLDB2, PICART1, PLA2G4B, PLEC, PLEKHG4, PLIN5, PLXNA4, POU3F1, PPM1N, PPP1R15B, PPP1R1B, PPP2R2B, PPP2R2B-IT1, PRCD, PRKCZ, PROB1, PRPF40B, PRRG2, PSMD3, PTGR3, PTH1R, PTPN5,
PTPRB, PTPRJ, PTPRN, PURA, PURB, RAB3A, RAB5IF, RAG2, RALB, RBFOX2, RBMS3, RCOR2, RDH8, RFX8, RGS14, RIMBP3, RIMBP3B, RIMBP3C, RND2, RNF151, RPL15, RPS16, RPS6KA3, RPS6KA5, RPUSD1,
RTKN, RUNX1, RXFP3, RYR1, SACK1H, SALL2, SARS2, SART1, SBSPON, SCD, SDR9C7, SERPING1, SFRP4, SH2D6, SH3GL2, SHANK2-AS1, SHISA8, SHKBP1, SKIC2, SLC12A2, SLC25A35, SLC25A48, SLC27A5, SLC35G1, SLC44A1,
SLC66A1, SLC6A10P, SLC6A8, SMG1, SMG1P3, SNAI1, SNAPC2, SNCA, SNHG9, SNORA37, SNORA78, SNORD117, SNORD23, SNORD24, SNORD36A, SNORD36B, SNORD36C, SNORD37, SNORD66, SNX12, SNX31, SOCS7, SORD, SP7, SPACA6,
SPACA9, SPEM1, SPNS2, SRGAP2B, STK35, STOML2, STX8, SYDE2, SYPL1, TADA1, TARS3, TBC1D9, TBCB, TBCC, TCEA2, TFAP2A, TFAP2A-AS1, TFE3, THPO, TIGIT, TIMP2, TLE2, TM2D3, TMBIM1, TMEM120A,
TMEM165, TMEM229A, TMEM250, TMEM258, TMEM88, TMOD3, TNK2, TNPO2, TOM1L2, TPBGL, TRA2B, TRADD, TRAM1, TRIM63, TTLL3, TWNK, UBE2K, UBE2Q1, UBR4, UNCX, USB1, USP1, USP54, VSTM4, VSX2,
WASF1, WDR86-AS1, WNT10A, WNT4, WRNIP1, WT1-AS, YBX1, ZACN, ZBTB12, ZBTB16, ZBTB20-AS1, ZDHHC9, ZEB2, ZGPAT, ZMYM4, ZNF281, ZNF385A, ZNF503, ZNF800, ZSWIM2
